Organism: Mus musculus
Source: Mouse Genome Informatics, Mammalian Phenotype annotations of single-gene genotypes

Genes whose perturbation gives this phenotype (89):
- Acvr2b (activin receptor IIB): Acvr2b<tm1Enl>/Acvr2b<tm1Enl> PMID:9242489
- am (amputated): am/am
- Axin1 (axin 1): Axin1<Fu>/Axin1<+> PMID:17246824; Axin1<Fu>/Axin1<Fu> PMID:17246824; Axin1<Fu-ki>/Axin1<+>
- Bmp7 (bone morphogenetic protein 7): Bmp7<Tg(BCL2)114Cro>/Bmp7<Tg(BCL2)114Cro> PMID:9013703; Bmp7<tm1Kry>/Bmp7<tm1Kry> PMID:7590255; Bmp7<tm1.2Dgra>/Bmp7<tm1.2Dgra> PMID:19247966
- Brd2 (bromodomain containing 2): Brd2<em1(IMPC)Wtsi>/Brd2<em1(IMPC)Wtsi>
- Brinp3 (bone morphogenetic protein/retinoic acid inducible neural specific 3): Brinp3<em1(IMPC)Ccpcz>/Brinp3<em1(IMPC)Ccpcz>
- Cdx1 (caudal type homeobox 1): Cdx1<tm1Pgr>/Cdx1<tm1Pgr> PMID:7585967; Cdx1<tm1Lhn>/Cdx1<tm1Lhn> PMID:14660544; Cdx1<tm1Pgr>/Cdx1<tm1Pgr> PMID:14660544; 1 more
- Chtop (chromatin target of PRMT1): Chtop<tm1a(EUCOMM)Wtsi>/Chtop<tm1a(EUCOMM)Wtsi>
- Cirsr (corepressor of RBPJ and splicing regulator): Cir1<tm3a(KOMP)Wtsi>/Cir1<tm3a(KOMP)Wtsi>
- Cst6 (cystatin E/M): Cst6<em1(IMPC)Ccpcz>/Cst6<+>
- Cyp26a1 (cytochrome P450, family 26, subfamily a, polypeptide 1): Cyp26a1<tm1.1Ptk>/Cyp26a1<tm1.1Ptk> PMID:11157778
- Dcaf15 (DDB1 and CUL4 associated factor 15): Dcaf15<tm1a(EUCOMM)Hmgu>/Dcaf15<tm1a(EUCOMM)Hmgu>
- Deaf1 (DEAF1, transcription factor): Deaf1<tm1Sho>/Deaf1<tm1Sho> PMID:14966286; Deaf1<tm1Sho>/Deaf1<+> PMID:14966286
- Dlk1 (delta like non-canonical Notch ligand 1): Dlk1<tm1Hsul>/Dlk1<tm1Hsul> PMID:12101250
- Dll3 (delta like canonical Notch ligand 3): Dll3<pu>/Dll3<pu> PMID:22095884; Dll3<tm1Rbe>/Dll3<tm1Rbe> PMID:11923214; Dll3<oma>/Dll3<oma> PMID:15153675; 2 more
- dm (diminutive): dm/dm
- Dmrt2 (doublesex and mab-3 related transcription factor 2): Dmrt2<tm1Rjo>/Dmrt2<tm1Rjo> PMID:16387292
- Dvl2 (dishevelled segment polarity protein 2): Dvl2<tm1Awb>/Dvl2<tm1Awb> PMID:12421720
- Eya1 (EYA transcriptional coactivator and phosphatase 1): Eya1<tm1Rilm>/Eya1<tm1Rilm> PMID:10471511
- Fgfr1 (fibroblast growth factor receptor 1): Fgfr1<tm2Jrt>/Fgfr1<tm2Jrt> PMID:9694798; Fgfr1<tm1Jrt>/Fgfr1<tm2Jrt> PMID:9694798; Fgfr1<tm5Jrt>/Fgfr1<tm5Jrt> PMID:9694798; 3 more
- Flnb (filamin, beta): Flnb<tm1Vshn>/Flnb<tm1Vshn> PMID:17510210
- Foxc2 (forkhead box C2): Foxc2<tm1Miu>/Foxc2<tm1Miu> PMID:10364424; Foxc2<tm1Blh>/Foxc2<tm1Blh> PMID:9106663
- Gnai3 (G protein subunit alpha i3): Gnai3<tm1Lbi>/Gnai3<tm1Lbi> PMID:23236180
- Gsc (goosecoid homeobox): Gsc<tm1Bhr>/Gsc<tm1Bhr> PMID:7555726; Gsc<tm1Pgr>/Gsc<tm1Pgr> PMID:9533949
- Hes7 (hes family bHLH transcription factor 7): Hes7<tm1Kag>/Hes7<tm1Kag> PMID:11641270; Hes7<tm2.1Dihz>/Hes7<tm2.1Dihz> PMID:22326607; Hes7<tm1Kag>/Hes7<tm2.1Dihz> PMID:22326607; 1 more
- Hoxa5 (homeobox A5): Hoxa5<tm1Rob>/Hoxa5<tm1Rob> PMID:7901120
- Hoxb (homeobox B cluster): Hoxb<tm1Brd>/Hoxb<tm1Brd> PMID:10885747
- Hoxb7 (homeobox B7): Hoxb7<tm1Mrc>/Hoxb7<tm1Mrc> PMID:9784603
- Hoxb8 (homeobox B8): Hoxb8<tm1Omm>/Hoxb8<tm1Omm> PMID:14623233
- Hoxb9 (homeobox B9): Hoxb9<tm1Mrc>/Hoxb9<tm1Mrc> PMID:9013929
- Jsr (jumbled spine and ribs): Jsr/Jsr<+>; Jsr/Jsr<+> PMID:10051313; Jsr/Jsr PMID:10051313
- Kat2a (K(lysine) acetyltransferase 2A): Kat2a<tm3Roth>/Kat2a<tm3Roth> PMID:18430026; Kat2a<tm1Roth>/Kat2a<tm3Roth> PMID:18430026
- Kif7 (kinesin family member 7): Kif7<tm1.2Hui>/Kif7<tm1.2Hui> PMID:19549984
- Kmt2a (lysine (K)-specific methyltransferase 2A): Kmt2a<tm1Djab>/Kmt2a<tm1Djab> PMID:16618927
- Lfng (LFNG O-fucosylpeptide 3-beta-N-acetylglucosaminyltransferase): Lfng<tm1Grid>/Lfng<tm1Grid> PMID:9690472; Lfng<tm1Rjo>/Lfng<tm1Rjo> PMID:9690473; Lfng<tm1Seco>/Lfng<tm1Seco> PMID:18234727; 2 more
- Lrp6 (low density lipoprotein receptor-related protein 6): Lrp6<rs>/Lrp6<rs> PMID:15469977
- Marveld3 (MARVEL (membrane-associating) domain containing 3): Marveld3<em1(IMPC)Ccpcz>/Marveld3<em1(IMPC)Ccpcz>
- Mbtd1 (mbt domain containing 1): Mbtd1<tm1Homy>/Mbtd1<tm1Homy> PMID:21252303
- Mdfi (MyoD family inhibitor): Mdfi<tm1Krt>/Mdfi<tm1Krt> PMID:9799236
- Meox1 (mesenchyme homeobox 1): Meox1<tm1Bmk>/Meox1<tm1Bmk> PMID:12925591; Meox1<Tg(Mx1-TAX)2627Arnh>/Meox1<Tg(Mx1-TAX)2627Arnh> PMID:12925591
- Mesp2 (mesoderm posterior 2): Mesp2<tm2(Mesp1)Ysa>/Mesp2<tm2(Mesp1)Ysa> PMID:9739106; Mesp2<tm7(mespb)Ysa>/Mesp2<tm7(mespb)Ysa> PMID:11973278; Mesp2<tm1Ysa>/Mesp2<tm7(mespb)Ysa> PMID:11973278; 6 more
- Mks1 (MKS transition zone complex subunit 1): Mks1<krc>/Mks1<krc> PMID:19776033
- Mv (malformed vertebrae): Mv/Mv<+> PMID:1180391
- Myf6 (myogenic factor 6): Myf6<tm1Wb>/Myf6<tm1Wb> PMID:7588068
- Ndc1 (NDC1 transmembrane nucleoporin): Ndc1<sks>/Ndc1<sks> PMID:3220432
- Nfe2 (nuclear factor, erythroid derived 2): Nfe2<em1(IMPC)Ccpcz>/Nfe2<+>
- Npat (nuclear protein in the AT region): Npat<tm1b(EUCOMM)Wtsi>/Npat<tm1b(EUCOMM)Wtsi>
- Nrarp (Notch-regulated ankyrin repeat protein): Nrarp<tm1Ybes>/Nrarp<tm1Ybes> PMID:21795391; Nrarp<tm1Grid>/Nrarp<tm1Grid> PMID:21998026
- Pcgf2 (polycomb group ring finger 2): Pcgf2<tm1Hko>/Pcgf2<tm1Hko> PMID:8625838
- Pcgf6 (polycomb group ring finger 6): Pcgf6<tm1.2Hko>/Pcgf6<tm1.2Hko> PMID:28304275
- Pdgfra (platelet derived growth factor receptor, alpha polypeptide): Pdgfra<tm2Sor>/Pdgfra<tm2Sor> PMID:9226440; Pdgfra<tm1Sor>/Pdgfra<tm1Sor> PMID:9226440; Pdgfra<tm9(Pdgfra/Fgfr1)Sor>/Pdgfra<+> PMID:12748302
- Pds5b (PDS5 cohesin associated factor B): Pds5b<tm1Jmi>/Pds5b<tm1Jmi> PMID:17652350
- Phc2 (polyhomeotic 2): Phc2<tm1Hko>/Phc2<tm1Hko> PMID:16024804
- Pnn (pinin): Pnn<tm1Sps>/Pnn<tm1Sps> PMID:17654715
- Pofut1 (protein O-fucosyltransferase 1): Pofut1<cax>/Pofut1<cax> PMID:19161597
- Psen1 (presenilin 1): Psen1<tm1Shn>/Psen1<tm1Shn> PMID:9160754
- Psph (phosphoserine phosphatase): Psph<tm1a(EUCOMM)Hmgu>/Psph<tm1a(EUCOMM)Hmgu>
- Ptk7 (PTK7 protein tyrosine kinase 7): Ptk7<chz>/Ptk7<chz> PMID:20704721
- Rarg (retinoic acid receptor, gamma): Rarg<tm1Ipc>/Rarg<tm1Ipc> PMID:7607067
- Rf: Rf/Rf<+>
- rh (rachiterata): rh/rh PMID:4837306
- Ripply2 (ripply transcriptional repressor 2): Ripply2<tm1Asas>/Ripply2<tm1Asas> PMID:17531978
- Ror2 (receptor tyrosine kinase-like orphan receptor 2): Ror2<tm1Gdy>/Ror2<tm1Gdy> PMID:18353862; Ror2<tm1Ymi>/Ror2<tm1Ymi> PMID:10651906; Ror2<tm1Anec>/Ror2<tm1Anec> PMID:18353862
- Rpl38 (ribosomal protein L38): Rpl38<Ts>/Rpl38<+>
- sb (stub): sb/sb
- Scs: Scs/Scs; Scs/+
- Scube3 (signal peptide, CUB domain, EGF-like 3): Scube3<m1Mhda>/Scube3<m1Mhda> PMID:27815347
- Sema3a (sema domain, immunoglobulin domain (Ig), short basic domain, secreted, (semaphorin) 3A): Sema3a<tm1Mcf>/Sema3a<tm1Mcf> PMID:8849723
- Six1 (sine oculis-related homeobox 1): Six1<tm1Mair>/Six1<tm1Mair> PMID:12668636; Six1<tm1Rsd>/Six1<tm1Rsd> PMID:14628042
- skax1: skax1/skax1 PMID:12955145
- Smarcad1 (SNF2 related chromatin remodeling ATPase with DExD box 1): Smarcad1<tm1Gos>/Smarcad1<tm1Gos> PMID:10415348
- Ssbp3 (single-stranded DNA binding protein 3): Ssbp3<Tg(SOD1)1Hssk>/Ssbp3<Tg(SOD1)1Hssk> PMID:15857913
- T (brachyury, T-box transcription factor T): T<c>/T<+> PMID:5906493
- Tbx18 (T-box18): Tbx18<tm1Akis>/Tbx18<tm1Akis> PMID:15155583; Tbx18<tm1.1Akis>/Tbx18<tm1.1Akis> PMID:15155583; Tbx18<tm1.1Mwmy>/Tbx18<tm1.1Mwmy> PMID:24016759
- Tbx6 (T-box 6): Tbx6<rv>/Tbx6<rv> PMID:4073528; Tbx6<em1Fzh>/Tbx6<em2Fzh> PMID:30307510
- Tcf15 (transcription factor 15): Tcf15<tm1Eno>/Tcf15<tm1Eno> PMID:8955271
- Tcof1 (treacle ribosome biogenesis factor 1): Tcof1<tm1Mjd>/Tcof1<+> PMID:15042714
- Tgfb2 (transforming growth factor, beta 2): Tgfb2<tm1Doe>/Tgfb2<tm1Doe> PMID:9217007
- Tgfbr3 (transforming growth factor, beta receptor III): Tgfbr3<tm1Stv>/Tgfbr3<tm1Stv> PMID:12773577
- Traf4 (TNF receptor associated factor 4): Traf4<tm1Mrio>/Traf4<tm1Mrio> PMID:11943846
- Ttc21b (tetratricopeptide repeat domain 21B): Ttc21b<aln>/Ttc21b<aln> PMID:11818962
- Uncx (UNC homeobox): Uncx<tm1Akis>/Uncx<tm1Akis> PMID:10804169; Uncx<tm1Pgr>/Uncx<tm1Pgr> PMID:10804168
- ur (urogenital): ur/ur PMID:13525591
- us (urogenital syndrome): us/us PMID:7906966
- Vangl2 (VANGL planar cell polarity 2): Vangl2<Lp>/Vangl2<Lp> PMID:9545534; Vangl2<Lp>/Vangl2<Lp> PMID:13435227
- Wdr19 (WD repeat domain 19): Wdr19<twto>/Wdr19<twto> PMID:22228095
- Wnt3a (WNT family member 3A): Wnt3a<em1(IMPC)Ccpcz>/Wnt3a<+>
- Wnt5a (WNT family member 5A): Wnt5a<tm1Amc>/Wnt5a<tm1Amc> PMID:10021340
- Zeb1 (zinc finger E-box binding homeobox 1): Zeb1<tm2Yhi>/Zeb1<tm2Yhi> PMID:9389660

Phenotype: rib fusion
appearance of one or more ribs as a single structure
Identifier: MP:0000154
Synonyms: fused ribs; fusion of ribs
Parent terms: is a abnormal rib morphology
